Organism: Mus musculus
Source: MSigDB 2026.2.Mm, Mammalian Phenotype Ontology

Members (247):
1700025G04Rik, 1700034E13Rik, 2700054A10Rik, Abce1, Ablim3, Acss3, Acvr2a, Adam17, Adam7, Aff4, Ahdc1, Alkbh1, Alx1, Amt, Anapc15, Ankrd52, Ap3b1, Apc, Apln, Asb7, Asxl1, Atg9b, Atp13a1, Atp8b1, Axin2,
Babam1, Bag5, Bbs1, Bmi1, Bmp4, Bmp7, Btbd7, C1qtnf12, Capn15, Cc2d2a, Ccn3, Cdk20, Cep135, Chd1, Chd2, Chd7, Cnbp, Cndp2, Cpap, Cplane2, Cpxm1, Crbn, Crkl, Csgalnact1, Ctnnb1,
Ctnnbip1, Cyb5a, Dach2, Dcaf15, Ddx18, Dkk1, Dnah11, Dzip1l, Ehd1, Elavl1, Eloa, Ercc4, Ermp1, Fam32a, Fancg, Fancl, Fat1, Fbxw9, Fkbp8, Fmo3, Focad, Foxd4, Foxe3, Foxh1, Foxn2,
Frem1, Frem2, Frs2, Fuz, Gadl1, Gapvd1, Garnl3, Gas2l2, Ggnbp2, Gldc, Gli3, Gng12, Gp2, Gpa33, Grik5, Grip1, Gulo, H4c16, Hacd3, Hesx1, Hhat, Hhex, Ift140, Ift172, Il9r,
Ino80c, Inpp5e, Inpp5j, Ipo7, Itgb6, Jarid2, Jmjd6, Jun, Katnb1, Kcnt1, Kif20b, Kif7, Lama5, Lhfpl6, Lhx2, Lrch2, Lrp2, Lrp6, Lrrc8a, Luc7l, Mab21l2, Malrd1, Mapk6, Mcl1, Megf8,
Mettl4, Mfsd1, Mgst2, Mitf, Mks1, Mmachc, Mmp15, Mogs, Mpp1, Mtf1, Mycbp2, Myct1, Myo10, Nat2, Ndst1, Nifk, Nosip, Notum, Npm1, Nprl2, Nxn, Oas1c, Oca2, Or1e32, Otx2,
Pax6, Pcnt, Pcsk6, Pdik1l, Pdpk1, Pfas, Pgap1, Pgbd1, Pgbd5, Pias1, Pign, Pitx3, Plppr5, Prkab1, Prr13, Psph, Ptchd3, Ptprz1, Pxdn, Pygo2, Qars1, Qsox1, Rab23, Rab34, Rac1,
Ranbp17, Rax, Rbm22, Rbm25, Rbm45, Rela, Rexo1, Rgl1, Riok3, Rit1, Rnd2, Rnf10, Rnf168, Rnf34, Rpgrip1l, S100a1, Shh, Six3, Slc22a3, Slc25a1, Slc2a1, Slc36a1, Slc38a7, Slc39a4, Slx4,
Smarca4, Smg9, Snx17, Snx3, Sox2, Sp1, Spp1, Spred1, Ssu2, Stk35, Taar8c, Tas2r130, Tbc1d32, Tbx1, Tcaf2, Tcf21, Tcof1, Tcp1, Tctn3, Tenm4, Tfap2a, Thap1, Tm4sf4, Tmem107, Tmem209,
Tmem216, Tnfrsf11b, Togaram1, Tomt, Trappc10, Trp53bp2, Twsg1, Ubn2, Uggt1, Ugt1a6b, Unc5cl, Wdpcp, Wdr11, Wdr19, Yipf6, Yy2, Zbtb5, Zfp414, Zfp503, Zic2, Zic5, Zkscan7

Gene set: MP_ANOPHTHALMIA
absence of the globe and ocular tissue from the orbit, with or without the presence of ocular adnexa (eyelids, conjunctiva, and lacrimal apparatus); remnants of the globe sometimes appear in ectopic locations
Exact source: MP:0001293
